# Shprintzen-Goldberg Syndrome

Organism: Homo sapiens
Source: Harmonizome dataset DisGeNET Gene-Disease Associations
Set type: disease
Association: gene-disease associations curated from genetic association studies
Measurement: genetic association by data aggregation from genome-wide association and other genetic association studies

Genes (52):
APOL1 ARSA BMP4 CD27 CDC45 CECR2 CELF2 CHD7 CHRNA7 COMT CPO CRKL CTNNB1 DGCR2 DGCR6 DGCR8 EDN1 ELN EYA1 FBN1 FOXN1 GATA3 GNB1L HIRA IL2
KIFBP LAMC1 MAP3K8 MMP9 NAAA NKX2-6 PRDM9 PRODH RAC2 RANBP1 RPS6KB2 SEPTIN5 SETBP1 SKI SLC25A1 SLC7A4 SMAD2 SMAD4 SULT1E1 TBX1 TBX3 TBX5 TGFBR1 TGFBR2 UFD1
ZAP70 ZNF74

Link: https://www.disgenet.org/browser/0/1/0/C1321551
